Organism: Escherichia coli K-12 MG1655
Source: iModulonDB, dataset precise1k
Method: independent component analysis of an RNA expression compendium
Expression variance explained: 0.59%

Member genes:
- fhuA (b0150): ferrichrome outer membrane transporter/phage receptor [Inorganic ion transport and metabolism]
- fhuC (b0151): iron(III) hydroxamate ABC transporter ATP binding subunit [Inorganic ion transport and metabolism]
- fhuD (b0152): iron(III) hydroxamate ABC transporter periplasmic binding protein [Inorganic ion transport and metabolism]
- fhuB (b0153): iron(III) hydroxamate ABC transporter membrane subunit [Inorganic ion transport and metabolism]
- ybaN (b0468): conserved inner membrane protein YbaN [Function unknown]
- fes (b0585): enterochelin esterase [Inorganic ion transport and metabolism]
- fepC (b0588): ferric enterobactin ABC transporter ATP binding subunit [Inorganic ion transport and metabolism]
- fepG (b0589): ferric enterobactin ABC transporter membrane subunit FepG [Inorganic ion transport and metabolism]
- fepD (b0590): ferric enterobactin ABC transporter membrane subunit FebD [Inorganic ion transport and metabolism]
- entS (b0591): enterobactin exporter EntS [Amino acid transport and metabolism]
- fepB (b0592): ferric enterobactin ABC transporter periplasmic binding protein [Inorganic ion transport and metabolism]
- entC (b0593): isochorismate synthase EntC [Coenzyme transport and metabolism]
- entA (b0596): 2,3-dihydro-2,3-dihydroxybenzoate dehydrogenase [Lipid transport and metabolism]
- entH (b0597): proofreading thioesterase in enterobactin biosynthesis [Secondary metabolites biosynthesis, transport, and catabolism]
- ybiX (b0804): PKHD-type hydroxylase YbiX [Function unknown]
- efeO (b1018): ferrous iron transport system protein EfeO [Inorganic ion transport and metabolism]
- tonB (b1252): Ton complex subunit TonB [Intracellular trafficking, secretion, and vesicular transport]
- yncE (b1452): PQQ-like domain-containing protein YncE [Function unknown]
- yddA (b1496): ABC transporter family protein YddA [Inorganic ion transport and metabolism]
- ydhV (b1673): putative oxidoreductase [Energy production and conversion]
- ydhY (b1674): putative 4Fe-4S ferredoxin-type protein [Energy production and conversion]
- ydiE (b1705): PF10636 family protein YdiE [Inorganic ion transport and metabolism]
- mntP (b1821): Mn(2(+)) exporter [Inorganic ion transport and metabolism]
- ftnA (b1905): ferritin iron storage protein [Inorganic ion transport and metabolism]
- rcnA (b2106): Ni(2(+))/Co(2(+)) exporter [Intracellular trafficking, secretion, and vesicular transport]
- preT (b2146): NAD-dependent dihydropyrimidine dehydrogenase subunit PreT [Energy production and conversion]
- preA (b2147): NAD-dependent dihydropyrimidine dehydrogenase subunit PreA [Energy production and conversion]
- yojI (b2211): ABC transporter family protein/microcin J25 efflux protein [Inorganic ion transport and metabolism]
- nrdH (b2673): glutaredoxin-like protein [Post-translational modification, protein turnover,and chaperones]
- nrdI (b2674): dimanganese-tyrosyl radical cofactor maintenance flavodoxin NrdI [Nucleotide transport and metabolism]
- exbD (b3005): Ton complex subunit ExbD [Intracellular trafficking, secretion, and vesicular transport]
- exbB (b3006): Ton complex subunit ExbB [Intracellular trafficking, secretion, and vesicular transport]
- nfeF (b3070): NADPH-dependent ferric chelate reductase [Inorganic ion transport and metabolism]
- bfd (b3337): bacterioferritin-associated ferredoxin [Inorganic ion transport and metabolism]
- feoA (b3408): ferrous iron transport protein A [Inorganic ion transport and metabolism]
- feoB (b3409): Fe(2(+)) transporter FeoB [Inorganic ion transport and metabolism]
- feoC (b3410): ferrous iron transport protein FeoC [Transcription]
- sodA (b3908): superoxide dismutase (Mn) [Inorganic ion transport and metabolism]
- fecR (b4292): regulator for fec operon, periplasmic [Inorganic ion transport and metabolism]
- fecI (b4293): RNA polymerase sigma factor FecI [Transcription]
- fhuF (b4367): hydroxamate siderophore iron reductase [Function unknown]
- efeU (b4490): inactive ferrous iron permease EfeU, N-terminal fragment
- ybdZ (b4511): enterobactin biosynthesis protein YbdZ [Function unknown]
- yciX (b4523): uncharacterized protein YciX

iModulon: Fur-2 iModulon
Regulator: Fur
Function: Iron sensing and uptake, enterobactin biosynthesis, iron-sulfur cluster activation, iron sequestration
Category: Uncharacterized
Overlap with the known regulon: precision 68%, recall 24%
